Relations of Homo sapiens TMEM68 in MSigDB transcription factor motif sets, through Pathway Commons

TMEM68 has its expression controlled by ELK1; GTF3A.